GO term: regulation of activated T cell proliferation
Species: Mus musculus
Database: Gene Ontology annotations
Description: Any process that modulates the frequency, rate or extent of activated T cell proliferation.
Identifier: GO:0046006
Synonyms: regulation of activated T lymphocyte proliferation; regulation of activated T-cell proliferation; regulation of activated T-lymphocyte proliferation
Parent terms: is a regulation of T cell proliferation
Regulates: regulates activated T cell proliferation
Child terms with annotated genes: positive regulation of activated T cell proliferation (27); negative regulation of activated T cell proliferation (13)
Aspect: biological process
Evidence codes: IGI genetic interaction

Genes annotated directly (1):
- Ripk3 (receptor-interacting serine-threonine kinase 3): involved in, IGI with Fadd PMID:21876153

Further genes annotated to more specific terms (40):
- Pycard (PYD and CARD domain containing)
- Igf2 (insulin-like growth factor 2)
- Cd24a (CD24a antigen)
- Rps3 (ribosomal protein S3)
- Btn2a2 (butyrophilin, subfamily 2, member A2)
- Il2 (interleukin 2)
- Epo (erythropoietin)
- Arg1 (arginase, liver)
- Crtam (cytotoxic and regulatory T cell molecule)
- Il18 (interleukin 18)
- Igfbp2 (insulin-like growth factor binding protein 2)
- Gpam (glycerol-3-phosphate acyltransferase, mitochondrial)
- Cd274 (CD274 antigen)
- Icosl (icos ligand)
- Lrrc32 (leucine rich repeat containing 32)
- Rc3h1 (RING CCCH (C3H) domains 1)
- Igf1 (insulin-like growth factor 1)
- Prkar1a (protein kinase, cAMP dependent regulatory, type I, alpha)
- Fadd (Fas associated via death domain)
- Il12rb1 (interleukin 12 receptor, beta 1)
- Laptm5 (lysosomal-associated protein transmembrane 5)
- Il12b (interleukin 12b)
- Tnfsf4 (tumor necrosis factor (ligand) superfamily, member 4)
- Stat5b (signal transducer and activator of transcription 5B)
- Ido1 (indoleamine 2,3-dioxygenase 1)
- Cd86 (CD86 antigen)
- Stat5a (signal transducer and activator of transcription 5A)
- Slamf1 (signaling lymphocytic activation molecule family member 1)
- Il2ra (interleukin 2 receptor, alpha chain)
- Prnp (prion protein)
- Hmgb1 (high mobility group box 1)
- Il4 (interleukin 4)
- Casp3 (caspase 3)
- Tnfsf9 (tumor necrosis factor (ligand) superfamily, member 9)
- Ppp3ca (protein phosphatase 3, catalytic subunit, alpha isoform)
- Jak3 (Janus kinase 3)
- Ager (advanced glycosylation end product-specific receptor)
- Il23a (interleukin 23, alpha subunit p19)
- Scrib (scribbled planar cell polarity)
- Pdcd1lg2 (programmed cell death 1 ligand 2)
